# ATR (ATR checkpoint kinase)

Organism: Homo sapiens
Source: KEA3, STRING library
Content: functional partners from STRING

Associated proteins (2114):
SMYD5 PLCB2 RPL10L PLSCR5 KAT5 HELQ PRPF3 TIPRL POLR2G RHOQ CEP152 LYN HDAC10 PRPF8 FOXK2 CD38 DCLK2 ERN1 FASLG HFM1 DMAP1 SMC5 KIF5B PIK3R4 TAF9B
NFKB2 E2F8 DMC1 MST1R PPP2CA DUSP1 MCM2 KLRK1 H4C3 POU5F1 KIF1A ATP2A1 SLX1B KCNIP1 H2BC17 UBE2R2 DUSP7 RNASEL ATP2C1 GOLPH3 TNNC1 FKBP4 H4C11 UTP20 MYRF
STK17A ICAM1 CNTLN CCNA2 H2AB2 PPM1L POTEH SYK KIF1B MTA1 TMEM161B RAD51B KIF20A ERAS CIT NOL11 RPL18A ENG RIPK1 REV3L XPO1 TEX12 PRKAA1 HLTF DUSP6
RRAGD POTEB2 HELZ NT5E PTTG1 IL4 BOLA2 DVL2 PKN3 FCHSD1 H3C1 ACVRL1 MDC1 PLK4 TFPI KCNIP2 TYK2 PDK3 TP53RK MET WWOX PRIM1 RERE POTEE SUV39H1
UBR4 PDK2 PXN NFATC2IP NTHL1 BAG3 EML3 KAT2A DAPK2 CRY1 WDR33 PHF7 RHNO1 TCEA1 TFAM CETN3 POLE INO80 H2BC5 CLMN RPL3L TPRKB UGT1A7 NRAS ARL13B
H1-0 PKMYT1 CDK9 PDK4 H4C14 TEN1 POLR3A SPO11 RFX8 UGT2B28 JUP CT55 HMGB4 PI3 BCAS2 RPS9 COPS6 NDOR1 CHKA HORMAD1 MUS81 PRDM9 ARHGAP4 KRAS RAD17
MAPKAPK2 CALM3 FA2H DUSP2 ULK1 CLK2 THOC2 SGK2 RBX1 AURKA MT2A DTYMK CDKN2D WIPF3 POTEF H3C8 AMHR2 DKK4 SMARCA5 RBBP8 MMP2 TELO2 AP2B1 VPS18 RAD21L1
RAB4B YEATS2 POLR2E GTF2H2 DCLK1 ARL4D DNAI4 EPHB2 ARHGEF26 H2AC17 RIPK4 PHF14 ABCE1 CSNK1G1 ATP6V1F RFC2 MYL5 FBXO21 H3-5 GUCA1A PTPDC1 RNASE1 ATXN7 CALB2 ATN1
AKAP13 MSH2 GTF2H5 MAD2L2 YWHAE FLT4 UGT8 KIFC2 DAPK3 FNBP1L TYMS WDR7 TJP1 PSKH2 WRAP53 RAB11FIP4 CXCR4 H2AC1 JAK2 HSPA4 RHOA PSMC3IP PLAC8 FKBPL ACTG2
PIAS2 MED23 BMP7 CHD1L HPCA KIF23 NPRL3 RELA ATP7A RASD1 DDX52 CKAP5 CDK4 SSH3 FANCL RPL17 CDK17 SMG1 CHD8 MORF4L1 CUL3 IGF1R RHOG SIRT2 KAT6A
ATP6V1B2 TOX3 GADD45A EPC2 HEATR5B SMARCA4 NSMCE4A FGF1 PIAS1 ACTL6B NUP133 ACTC1 TRRAP RHOF PYDC1 RUVBL1 FEN1 H2AC6 MAP3K1 UBA2 KAT8 POLB LIF MYL7 KIF26B
H3-4 KSR2 H4C4 FANCI MON2 ADM KAT7 UPF3B KIF14 MYH10 CDKN1B IGF1 UBE2G1 CCNG2 KMT2D CCNF GINS3 POTEJ TADA2B CXCL1 DHRS11 CD274 TESC JUND GPR4
ATXN2 TDRD3 PRIM2 RAD18 ATM USP44 STK17B DUSP16 TSSK1B AREL1 UBTF SMYD2 YWHAB DRC8 BRCA2 CALML5 INSIG1 H4C5 MCPH1 CDC40 PDS5B DHX58 RRM1 KIF5C RECQL4
ROCK2 RFC1 KIF13A PLK1 REM1 SLC2A8 KIF6 TSC1 THADA POLR2A PARG SRGAP1 H2AC12 ESPL1 RAN AKT1 H4C9 TRIB1 BRDT WAPL SPEG EP300 BHLHE40 FZR1 COL18A1
EIF5B POLD2 CLSPN RAD23B STK32A ZNF830 CEP164 FKBP1C NHEJ1 FANCF FOS SMG5 VCAM1 KIF27 AURKB RRM2 SYCP1 KDM6A RECQL5 MYO16 COG1 IRAK4 ARL5C DUSP21 UBE2E2
STK38 PIWIL4 RAP2C LIFR JAK1 ARF5 TOP2A PMS1 GINS4 OGG1 VRK2 PLSCR2 RAB4A CHD9 FAN1 RPS3 HDAC9 EHMT2 INS E2F6 DIABLO DDI1 SSRP1 TIPIN FAAP20
KIF12 H3C13 XRCC1 PARP4 H2AX UNK NOTCH1 NBN RPL35A DOHH MAPK12 FMN1 RBM25 PPP4R2 TGFBRAP1 ARHGEF28 XRCC5 DUSP29 ZRANB3 TSSK2 STYXL2 DUSP23 UBE2Z H3C3 BTK
MTOR SRGAP2B WDR77 POLL CLIP4 E2F5 DVL3 HUS1B TERF2 NUP107 TAF6 U2SURP ELL KIF1C RPS6KB2 MCM5 CDC73 PGS1 CIB4 ITPR3 MAPK11 ARF6 RAP1B STAG2 UBE2A
ING5 DIRAS2 PPP4R3A PRPF19 RTCA TAF3 WDR76 SMARCA2 BIRC6 ATP2A2 MOSPD3 ERCC2 KIF19 GATA2 PIK3CA UHMK1 NUP214 TSSK6 UGT1A10 RHOV YWHAH AICDA RASL12 SHPRH USP27X
XRCC3 MYLK3 BCL2L11 ARHGEF5 TGFBR1 AKT2 SELE RAB42 EFCAB3 CCNA1 UBTFL1 MYLK4 ARHGEF15 CXCR5 DUSP9 TRIP12 PHF6 DDX3X CCAR2 TLR9 VCL BCL2L1 CUL1 RUVBL2 FOXK1
MYL1 PI4KA ACTL7B POLR2H DTL E2F3 SIRT7 MDM4 ING3 TAF6L DMWD SBF1 MYO18A POLR2J GAK DDX4 CETN2 LONRF2 ARL5A TOP2B MSH6 H3C4 GMNN BRD2 GAPDH
ANKRD54 SMG7 TSEN54 DCLK3 UGT1A4 KDM6B UHRF2 ERN2 CDC20 ERCC6L UBE2D2 SOD1 AK6 DNAJC2 SHANK2 MCM6 XPC CCL2 H3C12 TAF1L ERCC6 MACROH2A2 H3-7 KMT2A VSNL1
TNNC2 CCT6A USP20 RPL10 PISD KIF3C TAF12 ELOB PSMC2 WEE2 SPG11 IGBP1 ERCC4 PAXIP1 KIF16B HNRNPA1 PLCD4 GOLPH3L CDK1 TADA1 WIPF1 ARL15 TPTE2 GART CCNJL
PIK3R2 TRIP13 UGT3A2 CAMK1D PI4K2B MEI4 DUSP19 CAMK4 MAPKAP1 RAB12 SRGAP3 H2AC14 PTPRC CENPE FANCA TOX FYN WDR20 ANKS1A CSNK1A1 EIF3H MYSM1 CCNB3 OCM CDS1
FN1 NUP98 KIF21B ARHGEF3 RAD51C ZAP70 MYH1 SIN3A SNX4 ACTR3C CCNO ORC2 CUL2 EME1 RNF10 WASL ANAPC1 BCL6 TTI1 NELFCD UBA5 UCKL1 BUB1B RANBP2 CXCL10
CTNNB1 FKBP8 ESR1 ATMIN DHX36 ATXN7L1 RAD9B UBE2I FCHSD2 RPA2 MOV10 KAT6B UBE2U CTDP1 ATP2C2 H3C14 BUB3 SESN1 ERCC5 CD34 UGT2B7 USP32 CCNB2 MRGBP YEATS4
TPTE SUPT5H RAB11B UBA52 FANCB MYL6B H2BC21 PLEC H2AZ1 MCM10 LCK CCNG1 APTX BRWD3 SNX30 PDK1 WDR38 NCS1 TNS4 SELP CALM2 CD37 MYL12B SYCP2 HDAC3
XIAP STK11 UBE2D4 PLK3 HTT CAPS CALML3 DCLRE1C BCL3 IL6 TOP3A PEPD CHD6 MAD2L1 CHUK H3-3B RMI1 OPA1 RALB NIPBL DNAJA3 MAP3K3 PIK3R3 CAPSL GJB2
NWD2 TAB1 STAG1 GEN1 PNN MAPK9 SAMHD1 RABL2B KIF13B CCNE1 USP22 KIF24 UBE2O IP6K2 KIF25 PPP6R2 CCNI ACVR1C CECR2 MYH13 KIF7 YWHAQ SNX8 ANTXR2 ARPP21
MCM3 MYO19 KIFC3 SSH1 VRK3 H4C12 CDC14A H2BC1 SNX11 PPM1G STN1 CABP2 KCNN4 RAB2B CDC6 TGFBR2 RASD2 CREBBP DUSP3 ASPM ACTL8 SETD1A MAP3K14 HAPLN1 ARL4A
PMS2 RAB3GAP1 VPS53 ILK XRN2 UCN SPN HPCAL4 THBD RTEL1 RAB14 MYH9 ATRX ABL1 AIRE ARHGEF16 SPINK2 EZH2 PARP3 ANKRD44 ING4 CDC25C ARL8A SP100 SCAND3
PIP5K1B CCNI2 TDG POLR2L MAP2K2 GTF2F1 SMC1A BUB1 NSD3 AP3B1 POLI SETD7 PLCB4 RHOBTB3 AXL RPL5 ADORA2A FKBP2 EEF1E1 TNKS CDK2 WRN COPS5 HDAC2 SLC2A13
USP49 HDAC8 DUSP5 DMXL2 RIGI TAF5L MELK UPF3A PPM1D PREX1 DNAJC27 BMI1 PIAS4 STK32C JAK3 MAP3K19 BCR LMNB2 CUL4A TRIM33 RIOK1 RRAGB RPA1 UPF1 RERG
ESCO1 RFX5 WRNIP1 RAD9A CSNK2A2 CALML6 ELP1 TIE1 VHLL CIB3 MRC1 ESF1 MAGED2 PHIP CHD5 IRAK2 CALB1 KIF2A VPS54 EIF3F KIF2B PPP6R1 HACE1 H4C15 PRKCQ
SMG9 PIP5K1A CDC20B FRY ELOA2 PDPK1 CCNB1 POLR2B HPF1 KIF26A PRIMPOL IRAK1 OCM2 BECN1 NSMCE2 TAF7 CAMK1G IL1B PSMD9 PIP4K2C SNX3 GAPVD1 WDR72 SMC4 RAD51
EHMT1 CLXN SUV39H2 BRCA1 ARHGEF35 DECR1 TEN1-CDK3 MGMT EIF4EBP1 PPP6R3 DNAJB7 PSMC6 RNF8 TRAPPC9 SETBP1 CSNK2A1 KIF5A XPA MCM4 RAD54L GDF2 WDSUB1 VPS8 SNW1 WDR31
PGK1 TAF10 MLH3 MLLT3 PECAM1 RAD51D SUPT16H H4C16 HDAC4 CCND1 ABCG2 PSMD7 SLX4 H2AJ SYMPK HNRNPDL NEK6 ACTRT1 MDM2 H2AC18 PDGFRB RNF168 DCLRE1A CDADC1 PIH1D1
ORC6 RNF20 PSMC5 PPM1F ACTR3B REC8 PRKCD AATF TFF2 CDC5L RFX3 KLF8 TNFRSF1A STAG3 RNF2 RASL11B ALB RFX7 MSH3 SMARCAD1 H4C2 CDC42BPB TEK PKN2 ASF1B
CPSF3 TDP1 NUPR2 EFR3A CNOT6L SRP54 HMG20A CXCL12 EFR3B BRD8 MYH8 RHEBL1 MPHOSPH8 EPC1 NEDD8 H4C1 ATCAY SRC UGT2A3 NELFE KIF15 TICRR STK38L CENPS RIT2
ANKRD27 SLC2A12 FANCG SPATA21 POLA1 NCBP2 H3C7 NCALD MC3R RHBDL3 AURKC EFCAB9 TSSK4 ACTL6A ARL17B RPA4 PTEN POTED DCTD CDH17 MAPK7 MSH4 MAP3K2 ZBTB48 SMC1B
ARF1 VAPB H2AB3 DDX21 EML6 PTCH2 RRAS2 TWNK ATG9A NBAS PTGS2 IFT80 KEAP1 HORMAD2 HDAC7 ITSN1 PSKH1 PDIK1L YWHAZ ARAF YRDC USP51 PPP3R1 PHF21A NOSIP
RNF40 CPAP CPLANE2 VASP CNOT6 KIF2C RPL3 CETN1 CXCL8 EDN1 EML4 HDAC5 ILKAP ACVR2B CDK6 FLT1 NCAPD2 CCNK MACROH2A1 GNB1L SETDB2 PLCL2 PRKCH PRKDC CTC1
NRG3 H2AC15 TADA3 FKBP15 TP53 STAMBPL1 BMPR2 UCK2 PRKCE CCNE2 REM2 PGK2 TBPL2 RPS27A TYRO3 RBSN RPS20 FKBP11 RIF1 ATG12 ING1 SMPD2 MMS19 RPL9 ELOA3DP
KIF3B EPM2A PBRM1 TTBK1 CRB2 SETX ZFAND4 DUSP4 RPS10 SOS2 ADORA2B RHOJ UGT1A5 TLR4 POLR2C RAC3 MAGI3 COLEC10 ITPKB RASL11A CUX1 CBX3 UGT2B11 POLM SP1
ZMIZ2 PLCL1 PHB2 TAF1 UGT1A9 POTEM HMGB3 H2AC11 PLG MNAT1 PARP1 ING2 GLI3 UGT1A8 H2AC21 DOT1L RPL15 BRIP1 CUL4B H2AZ2 TBL2 MIB1 SMYD1 RAB11A UGT2B4
ARL4C HEATR5A BRAP NELFA RFX6 SMPD3 FIG4 MYL10 PLD1 NIM1K PLCB3 MYH6 PIAS3 SESN2 NET1 CDK15 CDK7 HELLS DDX60 PACS1 KMT2C H2AC8 BARD1 FAAP100 SNX1
GRB2 UGT1A1 AIF1 E2F2 CABP7 EXO1 PIP5KL1 CSNK1D RNF170 CDKN2B PLCH2 GCN1 CAMKV SMYD3 RGCC MAPK4 SHANK1 RIPK2 CDT1 CHP2 TAF5 AGAP2 MCM7 LIG3 MCMDC2
MOSPD1 PIP5K1C CAT INPP5F UGT2B17 DIRAS1 CCNB1IP1 TNS3 WDFY1 SLFN11 SQSTM1 KIF21A ADCY10 RAD54L2 CCSAP PLRG1 HASPIN APEX1 ATP6V1B1 ROR2 H2BC13 ITCH ARHGAP35 SRPRA MYL3
TTBK2 LRRK1 PIM1 UBE2E3 PPP5C RAP2B KMT5A TBP MEIOB RHEB RIT1 IGHMBP2 THBS1 SUPT20H PARP2 MOS PLSCR3 LONP2 RAD54B CBR4 ATAD5 CIB1 SLC12A9 ACTB IRS4
RASSF1 TBPL1 ACTRT2 ASF1A IFT122 CABP4 KMT2B UGT2B10 PPP1R27 PLSCR4 KIF22 XRCC2 KIF3A NUP153 ZC3H13 CSNK1E TCF20 MMP9 CAMK1 PLD6 HAT1 PPP6C JUNB H2BC11 TERF1
DRC11 CDC25A LIG4 ADARB1 RPAIN AMPH NCAPH CADM1 SKP2 TNF H2BC14 RPS18 ARL1 EP400 RAB39B DUSP18 ACTL9 H4C13 PCNA H2AC16 RPL23A DNMT1 ALG5 ANKHD1 XRCC4
RPS12 VPS16 KIF17 BRAF RPS16 LIMK2 TCL1B EML1 DDX41 CREB1 MYH7B RECQL SNIP1 POLR1A E2F1 CALML4 ANTXR1 ATXN2L UBE2B PPP4R3B ANKRD17 IPMK ATRIP ARL10 RABL2A
TAF2 DNAJC6 RACK1 CD5 A1BG-AS1 MAU2 PNCK TEP1 SUMO2 UCK1 RPS6KB1 WDR37 HTR6 TBC1D10C TOX2 CLEC12A CDK12 NAA40 H2BC12 ARL3 HELZ2 FKBP5 SRGAP2 RAD1 NCBP2L
JUN C18orf32 WDFY2 EBI3 SKP1 CBX1 RHOT2 BPTF EML2 E2F4 KCNIP3 GPN2 STYX CDKN2C RPL13 SUMO4 PPP3R2 HARS1 RND3 TP53BP1 CXCR2 POLR1B SIRT1 INSIG2 BAZ2A
VWF ACTA1 MEAF6 E4F1 RASL10A TMEM204 KDR DIRAS3 CNOT1 BLM HIF1A PPP1R42 STAT3 CD19 RAP2A CIB2 RHOU UBR1 RPAP3 RNF212B ARHGEF18 RPS2 FKBP1B RHOB SCGN
FOXN2 RPS4X FLNA PALB2 CSK MTFR1 RSRC1 ACTR8 RPS17 HDAC11 RND2 ELOC H2BC15 UGT1A3 WDR59 PLCE1 PMAIP1 CDC14B MAPK3 CYCS BRD4 H3C11 NTRK2 EPHB4 PPM1E
SENP7 AARS2 HMGB1 USP30 CD151 PIK3R1 ERC1 PPP4C ARL8B IFIH1 MC1R RPL7L1 WDR97 MUTYH PIWIL3 NEK7 UIMC1 IP6K3 NFKBIA EIF2AK4 SIRT4 RPA3 ARL16 FOXO1 PRKACB
UBE2D1 TRIP10 PIM3 ATP2A3 FES ACTR10 MND1 MLH1 CHD3 RPS7 IDE OBSCN MCM9 MIB2 ARHGEF19 UBL7 CDK16 ULK3 UGT3A1 RRM2B TBL1X NUCLEOLIN POTEC CHAF1A TOP1
VPS52 PRKAA2 FOXG1 DUSP14 DNA2 MYLK ROR1 CRYBG1 HSPA5 POTEG PIWIL2 CASP3 SLC3A1 ASCC3 PASK HMG20B RPS3A FKBP1A MYL11 CASP2 TPR UBE2N EFNA2 VCP RMI2
TRIB2 EZH1 SULT1E1 YAP1 UBE2V2 EIF2AK1 CDH1 MAP2K7 PPA1 PIK3C3 DIRC3 H3C15 RPL12 RFC5 ERCC3 NGEF YJU2 DDX6 SETDB1 TBL1XR1 DUSP8 MAP2K1 MAPK8 SAC3D1 CDC42
FKBP10 PSMD3 BCKDK FBH1 NEK10 FAS PHLPP2 ACTR1A AKT3 FOXO3 LAMP1 TCL1A CABP1 H1-6 VHL GTF2H4 NWD1 SOS1 PKDCC PNRC1 TADA2A ACTR2 SOD2 POLD1 NCAPG
VEGFC SENP3 ARL5B ARL14 PPP2CB PLCD1 CDC7 CTR9 POLR2D NRDC PLCH1 ATG3 MLST8 DHFR HUWE1 MLLT1 TREX1 CDYL2 E2F7 SNAPC1 LRR1 SOCS1 UGT2A2 H3C6 ACVR1B
EFCAB7 REC114 ERBB2 UBD TERT RB1 HECTD3 WIPF2 MYH3 GUCA1B CALM1 PNKP CHD1 ACVR2A CLTC VRK1 BOLA2B H2AB1 KCNIP4 KRT35 RNASEH1 NSD1 PIM2 DDX11 PP2D1
BIVM-ERCC5 AHCTF1 BMPR1B KIF11 EXOSC10 UBR5 CHEK1 MTMR4 RFX2 STARD9 POLE2 USP7 SUPT3H PRKX PBK PLCD3 GRAP2 AP1B1 ESPN ATAD2 MAST1 RRAD BAZ2B H2AC4 GSK3B
SRPRB NCOA4 USP10 SNX7 NPSR1 MYH11 SACM1L PRKACG FYRD1 CHTF18 PPIP5K2 RAP1A GUCA1C MYB LIG1 FGFR1 BAZ1A TAF7L FAM133B RPIA OGT PAICS EIF4E1B CDC45 PHF11
ORC4 TINF2 ACVR1 HELB CDC42BPG KPNA3 UBE2E1 TGM5 PIP4K2A POLQ CHEK2 SF3B5 ACTBL2 POLE3 USP1 RICTOR H2AC25 POLK MYL9 JAZF1 NPAT DUSP10 RPS6 BRWD1 H2BC12L
SMC6 ACTR3 SMARCAL1 MYH2 LEKR1 UPF2 PLCG1 KAT2B MYL2 PA2G4 EML5 TRIO TIMELESS MTA2 IRS2 TOP1MT RND1 RAD23A ANKS6 ARL11 ORC3 DMXL1 RAD50 ITPR1 CINP
SON CCNP WDR5 ELOA3P FPGS GRAP PLK2 SSH2 SRSF1 ORC5 WDTC1 CBX5 TOPBP1 BRD3 CD44 EPHA2 MYL12A NELFB APEH VEGFA VPS11 ACTG1 FAU PIWIL1 TIA1
SGK1 SMC2 MYL4 HSP90AA1 SMARCA1 PTK2 SPHK1 TSSK3 MPND ULBP2 DKC1 RHOT1 WEE1 RPTOR IKBKG ROCK1 FER RFX4 NMRK2 CFAP44 CCL5 EGF HARS2 HMGB2 DDB2
POLH DUSP13B NFKB1 ANXA5 PTPA ZGRF1 IL6ST RAC2 SUPT4H1 ATG5 PHLPP1 RNF4 RAD52 HDAC1 LIMK1 PABPN1 DUSP12 BAG4 ARF3 CDC25B CAPS2 MCM3AP EID3 UMPS OSBPL11
EFCAB6 CDC34 HES1 CD40LG RAB25 CSTF2T RHOBTB2 RAD21 IRAK3 IKBKB IRS1 ACTL7A REV1 NOS3 MYL6 ETAA1 SKIC3 BCAT1 SRCAP XAB2 DNTT SAMD1 EFCAB11 DUSP28 POLA2
RABGEF1 EFCAB13 TNS2 SEC13 CDS2 MAPK14 RERGL SLC2A6 GSK3A SMG6 PIDD1 ACTA2 FKBP9 RPL13A DAPK1 PHF21B ALK CDKN1A CDC16 HPGDS FANCD2 STYXL1 MYLK2 MAPK1 SLC2A10
RAC1 MYOD1 FKBP6 BAZ1B MYH14 RPS15 YWHAG SLK WAC PLSCR1 GYPB WDR25 GTF2F2 NSD2 AASDHPPT RFC4 FKBP3 CEP63 BCAT2 DUSP15 SETMAR SLX1A UBQLN2 POLR2K AR
UGT2B15 UBXN7 H2BC9 CHCT1 MCM8 ARL6 HPCAL1 IP6K1 BTAF1 BMPR1A KIF9 TOX4 FOXM1 XRCC6 CABP5 DUSP22 CILK1 RPL8 MYC SLF1 ARHGEF1 RHOC UGT1A6 CACUL1 PLCG2
RRAS HIPK2 PLD2 RRAGA H3C2 PPP1CA STK40 RAF1 FANCC PCNT DSCC1 UBE3A HUNK GRAPL STK33 WDHD1 PIKFYVE RAB39A CRY2 CRB1 FHIT DMPK H2AC13 PIP4K2B TRIB3
GTF2H3 MAPK15 CDH5 HERC2 POLR2F ARL9 ARF4 PLCB1 NUP155 LRRK2 ASH1L RFC3 BAX UNG SASS6 MYO18B SNX2 MCL1 ADORA3 PTGDR SMYD4 BAG6 RPL7A SGF29 ZMYND15
CDYL SENP6 IGHV4-38-2 MYD88 USP3 RPL7 FBXW7 PLCZ1 ALOX15 CALN1 DDB1 CDK18 HUS1 ABL2 KIF4A ZMIZ1 ITPR2 CCNT1 CDK14 MAPK13 H4C8 PDP1 TBK1 CDC27 SLC39A2
SDHC H4C6 MOV10L1 STK35 EEF2 PPP2R3A CDK3 KIF18B RALA CDK13 MRAS SGK3 NSMCE3 ITSN2 ZNFX1 DCAF1 RHOH CDKN3 WAS RPL14 PRKG1 ERICH6B DOCK4 SIRT5 SERPINE1
VAC14 CSTF2 RPL4 ERCC6L2 DBF4B EXOC2 ACTL10 H4C7 TXN SLC39A1 SYCP3 MRE11 CCAR1 AIF1L SETD1B MYH15 VPS39 H2AC7 CCNH UVRAG H3-3A RRAGC PTK7 POT1 UBC
ETF1 DDX60L VAPA COP1 POLR2I RAB11FIP3 H2AC20 MYH4 TRAPPC8 PI4K2A GINS2 TNFSF4 WDR17 EIF4E MAPK6 H2BC3 ULK2 WDR18 DUSP26 SUMO1 CHP1 DDX53 RNF212 KSR1 MSH5
MAK UBB NPRL2 ORC1 AKT1S1 LMNA NR3C1 PSMD14 APAF1 TSC2 GEM ELOA DBF4 TTI2 FGF2 UBE2V1 SIRT6 HRAS CDC42BPA RPL18 KIFC1 ERCC1 UBE2D3 DES UBR2
STRADA FOXL2 SNX10 PPM1K EFHB FANCE TRIM23 CD22 ATAD2B CHD7 SUMO3 SKIC8 RAB2A STAMBP FCGRT SRGAP2C EPHA1 CCNT2 CDC23 SFN ESCO2 STK25 ACTR1B POTEI BRCC3
FRYL H3C10 POLN PIF1 SBF2 CHTF8 TNS1 PVALB NHP2 SIRT3 FKBP7 LMNB1 ACTRT3 EMC1 FNBP1 EGFR GTF2H1 ITPKC BBC3 CASP9 ANTXRL FOXN3 VASN KIF20B PKN1
PPP1R12C GGT1 RCVRN EP400P1 CDK5RAP2 HDAC6 FKBP14 PRKACA SENP1 FANCM RAI1 SETD2 ABRAXAS1 KIF18A EME2 ANKFY1 CHD4 RHOBTB1 KIF4B G2E3 SNX12 FAAP24 SIN3B AARS1 PDS5A
MAF1 UBE2T MYH7 CASP8 RHOD MED7 NMRK1 ARL17A SMC3 STK32B DCAF10 RASL10B HMOX1 CDKN2A
